# Ganglioside GM3 (d18:0/18:0)

Organism: Homo sapiens
Source: Harmonizome dataset HMDB Metabolites of Enzymes
Set type: metabolite
Association: protein-metabolite associations by manual literature curation
Measurement: association by literature curation

Genes (39):
PIGT, PIGS, B3GNT5, CD1D, CPTP, PIGX, PIGZ, PIGA, PIGV, PIGK, B3GALT5, PIGW, CD1C, PIGQ, GPAA1, CD1A, GLTPD2, GBGT1, PIGF, PIGG, PLEKHA8, PIGB, CD1E, GM2A, CD1B,
PLEKHA8P1, PIGN, GLTP, PIGP, PIGH, NPC2, PIGL, PIGO, PIGU, LBP, PIGM, PIGY, PIGC, GBA2

Link: http://www.hmdb.ca/metabolites/HMDB11916
